NR1D1 (nuclear receptor subfamily 1 group D member 1)
Homo sapiens, ChEA3 tissue library, urinary

Content: genes co-expressed with the factor in samples of this tissue

Co-expressed genes (300):
LGMNP1, MTRNR2L10, PGK1P2, ACTR3P3, COX5BP1, ALDOAP1, ATP5F1AP7, RP11-438L7.3, TMIE, RP11-471J7.1, RPL10L, COX6CP16, AC092573.2, COX6CP10, FRG1, SDHDP2, PGAM1P2, AFG3L2P1, CTD-2313D3.1, HNRNPA1P46, POTEKP, KB-1205A7.1, TECRP2, IMMTP1, TMED10P1,
RP11-480I12.2, RP11-514O12.4, RP4-803A2.1, RP11-39C10.1, ATP5F1BP1, NDUFB9P2, RP11-77P16.1, ACTBP11, RPL18P13, AC079305.5, RP1-146I3.1, RP11-524L6.2, RP3-486I3.4, RP11-829H16.2, RP1-144F13.4, DPH3P1, RP5-837J1.1, RP11-123M21.2, H4C12, EEF1B2P2, AC092638.2, RPS20P35, AC079150.2, TTC4P1, PKP4P1,
RP13-75G22.1, RP6-218J18.2, AC111200.7, RP11-92C4.4, RP6-29D12.3, RP11-204K16.1, HS6ST1P1, RP11-389O22.4, RP11-286H14.4, RP1-182O16.1, PKMP4, RP11-8J9.5, PTMAP2, SERPINH1P1, STK24P1, RP11-543B16.2, ATP5MC1P6, AC009263.2, AC016716.1, RP11-567G24.1, RP11-296A18.5, CTC-512J14.7, SLC25A5P8, RPL34P33, AC099535.4,
RP11-467L13.4, CHCHD3P3, RP11-307I14.2, RPS16P9, ANP32BP3, PROS2P, CTAGE1, ST13P18, RAP1AP, NMD3P1, ATP5MC2P1, AC068137.13, RP11-23F23.3, PRR13P4, HNRNPKP1, PNKDP1, CHCHD3P1, WASF4P, RPL29P24, RP3-406A7.3, RP3-432I18.1, ALDOAP2, RP11-229A12.2, RP11-388B24.4, ANP32BP1,
CLUHP6, RP11-481K9.4, RPS4XP6, RPS8P3, RP11-109P14.8, AC108039.1, RANP4, AC004854.5, RPSAP28, RPLP1P11, CTA-714B7.4, UBE2HP1, RP13-347D8.1, PTMAP8, RP11-157J24.1, RPS4XP17, PDIA3P1, PKMP2, RPL7P5, HLA-F, RP11-672L10.5, RP11-416L21.2, FABP3P2, RP11-137N23.1, PAX4,
AP000568.2, PHOX2A, RP11-215P8.1, AC010095.6, RPS23P7, SNAP23P1, SRPK2P1, GOT2P2, RPL7L1P12, EIF5P1, RPS17P2, VEZF1P1, RP11-30M20.1, RP11-956A19.1, ACTG1P17, ABHD17AP4, HMGB1P30, RPL7AP66, VTI1BP1, RPL19P14, RP11-32B5.1, CBX3P4, AC017079.3, RPL17P20, HMGB3P31,
RP11-129H15.4, MTRNR2L13, RP11-343B5.1, SCDP1, RP11-305L7.5, MAPRE1P1, RP1-136J15.5, HSPA8P14, AC009502.1, PSMC1P8, CTB-85P21.1, RPL10P1, CTD-2061E19.1, RPL35P5, CTNNA1P1, RP11-396C23.3, KRT8P10, EEF1GP3, TRIM34, GNAI2P1, CAP1P2, RP11-386M24.4, RPS15AP25, RP11-241F15.9, HNRNPA1P43,
EIF3LP3, AC091654.7, RP11-434I12.5, RP11-265B8.5, GAPDHP63, SDC4P, RP11-490K7.1, RP11-555H23.1, NPM1P49, UBBP4, RP11-161H23.10, RPL17P51, ATP5PBP7, SLC25A5P5, NUCKS1P1, RP11-440K22.1, PRPF38AP1, RP11-325P15.2, GLDCP1, RP11-641A6.5, HMGB1P12, RNF103-CHMP3, RP11-214N15.5, YWHAEP5, RPSAP31,
AC005077.7, AC104076.2, HNRNPA3P15, RP11-30K9.7, RP11-124D2.7, RP11-804H8.5, HSPA1L, RPS4XP3, COP1P1, MRPL2P1, CDV3P1, RPL24P4, RPS4XP21, VWA8P1, RANP6, NUDT4B, NUDT4P2, NPM1P43, BTF3L4P3, RP11-185N2.1, ACTG1P21, RP11-759L5.2, ATP6V1E1P1, HSP90B2P, TREML2,
CTD-2538A21.1, HSP90AB7P, AC114755.4, RPL7P57, SUCLG2P2, GAPDHP65, RP11-1012A1.7, SUCLA2P3, RPL4P3, RPL30P14, RP4-791C19.1, RP11-147K6.2, RPS15AP9, UBBP3, HSPD1P1, HNRNPA3P2, EEF1A1P27, BTF3P7, RP3-507I15.1, CTD-2200P10.1, VDAC1P2, EEF1A1P10, ABCD1P5, FKBP1C, IGBP1P4,
UBA52P5, RP11-51O6.1, ARL6IP1P1, R3HDM2P2, PEBP1P2, TOMM20P2, RP3-406A7.1, RP11-471G13.2, CTC-273B12.7, RPL5P29, BRWD1P1, BRD7P5, RP4-570O12.2, CYCSP42, RP11-166J22.1, TNPO1P3, HNRNPH1P2, ZFYVE9P1, ACTBP2, CBX3P5, COX20P2, MTND5P10, RP1-91J24.1, RAP1BP1, ANP32AP1,
PSMC1P10, EIF4A1P10, RP11-313E4.1, RP11-164H5.1, RPS7P6, ACTBL2, AC010492.2, RP5-1041C10.3, CCT5P2, BTBD10P1, RP11-126D17.1, AC005795.1, PTBP1P, LA16C-60G3.7, RP11-322A17.1, EIF4A1P6, RP11-96C23.12, CTC-448F2.3, RPL7P11, AC083862.6, GRK6P1, RP11-369G6.2, NPM1P8, CCT5P1, RP11-536C10.11
